Organism: Homo sapiens
Source: HGNC gene groups

Members (18):
- OTOL1 (otolin 1)
- C1QTNF2
- ADIPOQ (adiponectin, C1Q and collagen domain containing)
- C1QL4 (complement C1q like 4)
- C1QTNF8
- C1QTNF6
- C1QL3 (complement C1q like 3)
- C1QTNF9
- C1QTNF12
- C1QTNF3
- C1QL2 (complement C1q like 2)
- C1QL1 (complement C1q like 1)
- C1QTNF1
- C1QTNF7
- C1QTNF4
- C1QTNF9B
- C1QTNF5
- ERFE (erythroferrone)

Gene group: C1q and TNF related (C1QTNF)
References: PMID:23963681, PMID:27443788, PMID:21836066, PMID:36831095.
Identifier: HGNC group 1372
Parent terms: subgroup of C1q domain containing
